Organism: Homo sapiens
Source: Harmonizome dataset DisGeNET Gene-Disease Associations
Set type: disease
Association: gene-disease associations curated from genetic association studies
Measurement: genetic association by data aggregation from genome-wide association and other genetic association studies

Genes (16):
- ASCC1 (activating signal cointegrator 1 complex subunit 1)
- JAK2 (Janus kinase 2)
- STAT5B (signal transducer and activator of transcription 5B)
- NFKB1 (nuclear factor kappa B subunit 1)
- CD40 (CD40 molecule)
- HIF1A (hypoxia inducible factor 1 subunit alpha)
- EPO (erythropoietin)
- HBG2 (hemoglobin subunit gamma 2)
- EPOR (erythropoietin receptor)
- EPAS1 (endothelial PAS domain protein 1)
- ARHGEF7 (Rho guanine nucleotide exchange factor 7)
- VHL (von Hippel-Lindau tumor suppressor)
- EGLN1 (egl-9 family hypoxia inducible factor 1)
- STAT5A (signal transducer and activator of transcription 5A)
- HIF3A (hypoxia inducible factor 3 subunit alpha)
- HBB (hemoglobin subunit beta)

Gene set: Familial Erythrocytosis
Link: https://www.disgenet.org/browser/0/1/0/C0152264
